Transcription factor: CREBZF (CREB/ATF bZIP transcription factor)
Species: Homo sapiens
Database: ChEA3 tissue library, muscle
Content: genes co-expressed with the factor in samples of this tissue

Co-expressed genes (300):
DDX17 AHSA2P HNRNPH1 SRSF11 PAXBP1 ARGLU1 CCDC14 CCNL2 RBM26 LUC7L3 HP1BP3 KHDC4 LUC7L2 OGT SRSF10 HNRNPDL VHL FMR1 ZRANB2 RBM39 PNISR TIA1 SF3B1 BTAF1 PRPF39
ZC3H11A RBM5 CPSF6 RBM25 FAR1 DDX11 SREK1 PAN2 U2SURP DCAF16 FNBP4 XPO1 ACAD11 DMTF1 CGGBP1 STX16 RP11-22B23.1 PRP4K FAM76B LUC7L WDR27 TTC14 NEMP1 EWSR1 SRSF1
NKTR CDK5RAP3 ZNF449 THOC2 SRSF4 HMGN1 RIMKLB SFPQ ZDHHC17 USP1 RBBP4 RBM6 ZNF266 SLC25A36 LENG8 NUCKS1 CLK2 PSIP1 DDX12P CHTF18 MYSM1 C2CD5 PNN LBR NSUN5P1
DCUN1D4 HNRNPA3 ZKSCAN8 MXD3 SRSF6 SCML1 HNRNPU PLCG1 RP11-746P2.3 PAN3 FANCI RPL4 POU4F1 POLE CDC7 SMARCAD1 FAM199X GSTM3P1 E2F2 ZNF251 ZBTB33 RP11-599J14.2 CARMIL3 TASOR BCLAF1
ETNK1 ATAD5 SUGP2 RAP2C FAM156A DDX5 OGA ZNF24 CNOT6 NUDT21 C21orf58 MNX1 DEK SP3 PCGF3 SNRNP70 KCTD3 NBPF15 HOXD10 FANCD2 RP6-24A23.6 CCNT2 KHNYN NCBP3 KNTC1
PRSS30P TMPO TCERG1 CASP2 MIB1 MAT2A SRSF2 NR2C2 NKX2-1 FANCA SMC4 TOPBP1 POGZ HNRNPA1 ZNF84 TUBGCP6 WASH5P SMAD5 CCSAP IRS4 DDX42 NSD2 SP1 ZGRF1 ACIN1
ZNF711 EXO1 PUM2 POGK HNRNPK FUS CPSF7 WSB1 ZNF740 ZNF146 IQGAP3 ZNF655 DENND11 SUZ12 LIG1 GABPA MSH6 INTS3 DLX4 EEF1G NR2C1 PAPOLA PI4KAP1 HDAC6 ZNF767P
EME1 KLHL9 PABIR2 PRKD3 SRRM2 TRIM33 NASP PHF8 TICRR H1-0 ANAPC4 SYNCRIP VPS54 NCAPG2 TOP2A PPP4R3A MSANTD2 H3-3B RCCD1 CEP95 PRRC2B PHF6 ZNF207 SPIN4 NUSAP1
TTLL3 AP1G2 FUBP1 CD46 SMC1A NUP160 BLM LRCH2 TARBP1 SKP2 PRPF38B SPIN3 TIMELESS UBTD2 MSL1 TOP2B EIF3E DDX3X MATR3 PTAR1 HNRNPR DHX15 UBXN7 TP73 LMNB1
SUDS3 RP5-862P8.2 TROAP DGCR8 PBRM1 AKT3 FANCG USP48 HNRNPA2B1 NUP133 CEP57 ADAT2 NHLRC3 YOD1 RNF138 CSNK1E NONO SON WDR11 SETDB1 PRSS53 HAUS6 EIF2S3 RBM12 NSD3
ELP1 ERO1B RBBP7 SPDYC POLI PRC1 P2RX2 PHGDH GXYLT1 PASK XRCC3 NUP205 IPO9 RP11-551L14.7 HPS4 CAND1 PLAC1 KCTD7 MRE11 GRID2IP ZFYVE16 GOLGA8B WDR6 TTC3 ZWINT
SUPT16H BRD2 TSSK4 CBY2 DTL SMC6 SUPT7L ZNF783 RBM11 SFTA3 DESI2 LARGE2 MORF4L2 BARHL2 LATS1 FOXB1 KIF11 MOV10 USH1G SIKE1 MED23 CENPU HNRNPC SPIN1 FIGNL1
